Organism: Mus musculus
Source: Gene Ontology annotations
Aspect: molecular function
Evidence codes: IEA electronic annotation; ISO sequence orthology; ISS sequence or structural similarity

Genes annotated directly (1):
- Ppp2ca (protein phosphatase 2 (formerly 2A), catalytic subunit, alpha isoform): enables, ISS; IEA; ISO

GO term: RNA polymerase II CTD heptapeptide repeat S2 phosphatase activity
Catalysis of the reaction: RNA polymerase II large subunit CTD heptapeptide repeat--phospho-L-serine (consensus YSPTSPS)(position 2) + H2O = RNA polymerase II large subunit + phosphate.
Identifier: GO:0180006
Synonyms: RNA polymerase II C-terminal domain S2 phosphatase activity
Parent terms: is a RNA polymerase II CTD heptapeptide repeat phosphatase activity
